# negative regulation of type 2 mitophagy

Organism: Rattus norvegicus
Source: Gene Ontology annotations
Aspect: biological process
Evidence codes: IEA electronic annotation; ISO sequence orthology

Any process that stops, prevents or reduces the frequency, rate or extent of type 2 mitophagy.

Genes annotated directly (2):
- Htra2 (HtrA serine peptidase 2): involved in, IEA; ISO
- Vps13c (vacuolar protein sorting 13 homolog C): involved in, IEA; ISO

Identifier: GO:1905090
Synonyms: negative regulation of Park2-mediated stimulation of mitophagy in response to mitochondrial depolarization; negative regulation of parkin-mediated stimulation of mitophagy in response to mitochondrial depolarization; negative regulation of PRKN-mediated stimulation of mitophagy in response to mitochondrial depolarization
Parent terms: is a negative regulation of mitophagy; is a regulation of type 2 mitophagy
Regulates: negatively regulates type 2 mitophagy
